Organism: Homo sapiens
Source: miEAA, NPInter mature

microRNAs (2):
hsa-miR-3174 hsa-miR-571

microRNA set: RAB9A
